Organism: Homo sapiens
Source: Probes & Drugs

Targets (5):
- NPC1 (NPC intracellular cholesterol transporter 1): biochemical pActivity 5.55
- AMPC: biochemical pActivity 6.2
- MAPT (microtubule associated protein tau): biochemical pActivity 4.55
- RAB9A (RAB9A, member RAS oncogene family): biochemical pActivity 5.5
- RORC (RAR related orphan receptor C): biochemical pActivity 5.7

Compound: PD229318
